Compound: IDAZOXAN
Species: Homo sapiens
Database: DSigDB
Evidence: PubChem bioassay activity

Targets (12):
- TDP1 (tyrosyl-DNA phosphodiesterase 1): Potency 9.4411 uM; Potency 10.5931 uM
- ATAD5 (ATPase family AAA domain containing 5): Potency 14.575 uM
- CYP19A1 (cytochrome P450 family 19 subfamily A member 1): Potency 26.6032 uM
- MTOR (mechanistic target of rapamycin kinase): Potency 4.6451 uM; Potency 6.5614 uM
- HTT (huntingtin)
- GMNN (geminin DNA replication inhibitor): Potency 13.3359 uM
- HSPB1 (heat shock protein family B (small) member 1): Ratio Potency (uM) 13.3322 uM
- VDR (vitamin D receptor): Potency 16.9301 uM
- NR1H4 (nuclear receptor subfamily 1 group H member 4)
- AR (androgen receptor): Ratio Potency (uM) 21.3138 uM; Potency 29.8493 uM
- NFE2L2 (NFE2 like bZIP transcription factor 2): Ratio Potency (uM) 12.3472 uM; Potency 13.3322 uM
- PPARD (peroxisome proliferator activated receptor delta): Potency 23.7083 uM
